Organism: Homo sapiens
Source: Harmonizome dataset HMDB Metabolites of Enzymes
Set type: metabolite
Association: protein-metabolite associations by manual literature curation
Measurement: association by literature curation

Genes (34):
APOA1, APOA4, APOA5, APOB, APOC3, APOE, CD36, CEL, CES1, CETP, CPT1A, CPT1B, CPT2, DGAT1, DGAT2, LIPA, LIPC, LIPE, LIPF, LIPG, LPL, MGLL, MOGAT1, MOGAT2, MOGAT3,
MTTP, P4HB, PLB1, PNLIP, PNLIPRP1, PNLIPRP2, PNPLA3, PNPLA4, SLC27A1

Set: TG(18:3(6Z,9Z,12Z)/18:3(6Z,9Z,12Z)/18:3(9Z,12Z,15Z))
Link: http://www.hmdb.ca/metabolites/HMDB53076
